# Top 500 up genes for SARS-CoV-2 infection in Rhesus macaques at Group 1 dose in PBMCs at 4 DPI from GSE156701

Organism: Homo sapiens
Source: Enrichr library COVID-19 Related Gene Sets 2021
Set type: gene sets from coronavirus studies: infection signatures, host interactors and screen hits
Resource: https://maayanlab.cloud/covid19/

Genes (464):
TEP1, DDX59, TCF7L2, CLEC2B, UNC5B, FCGR2A, GP6, MANBA, CCHCR1, F11R, IFI27, PDK4, QTGAL, TMPRSS2, TNFRSF8, SLC35E3, KLHL26, ELF4, TOR1B, HMGN5, ARHGAP21, ADRA1D, CMPK2, NOC2L, LY6G6D,
TPP1, CLSTN1, TBL2, MPEG1, ATP13A1, IFITM10, ABL2, ARHGEF2, LTBR, UBA1, ZNF527, PLEK, MYLK, KLHDC7B, PLEKHM3, USP8, PRAM1, GCC2, SLC3A2, TUSC3, TRIM14, ADRA2A, PAQR8, ITGB5, HSDL2,
APOBEC3C, HMOX1, FCN1, SDC2, FADS1, APOL6, LTBP1, FPGS, IFI6, ZCCHC2, DOCK2, EVI2A, EGF, ZEB2, ROCK2, ASAH1, CHRNB2, SLC6A6, MAP3K1, DTL, IFIT1, POLA1, RILPL2, GP1BB, DIAPH1,
FAM216B, CHST12, SAMD4A, NCOA6, ZNF609, LIG1, RNF175, GALNT7, NAGLU, HERC5, MFSD2B, ADCK1, SEC14L1, IFIT5, HIRIP3, SNX18, RCC2, GLB1L, SIGLEC14, AAK1, TRIM6, SOCS3, PDGFD, NCKAP1, NHSL1,
TIMP1, ILF3, OAS3, SLC29A1, ARMCX6, SIL1, HK1, RSAD2, HELZ2, IQSEC2, NEXN, GBP3, SP100, LPIN2, SCLY, NAA25, RGS2, CHD4, CD68, PELI3, CDH24, CD36, XPO1, RNF185, BTN2A2,
IRF9, PSRC1, FPR2, INPP5D, COG7, DNAJC13, FPR1, SEMA4D, AGRN, ATP6V1H, XAF1, RDH11, ATF3, INTS9, SIGLEC9, SDC3, PAK3, ISG20, KAT2A, PARP10, GBF1, RIN1, KIF26B, CTSD, CMTM5,
HERC6, TAP2, LEO1, ANKRD9, GBP1, NEDD9, DDX60, PIK3AP1, PHIP, ZNF512B, SLA, RELA, IL27, MACF1, SLC46A1, ACP2, FAM111A, ZNF441, MPZL1, SQSTM1, CHD7, MYL9, PML, DENND1C, IFI44,
DHRS13, PHF21A, RIGI, PIGS, EML4, NT5M, NOC4L, EXO1, PLSCR3, ZC3H4, ATRN, BATF2, SPATS2L, MKRN2, RTP4, TUBA8, SAMD10, BST2, PDSS1, KIAA0586, POM121C, SF3B3, ECM1, CXCL10, P2RY8,
PI4K2B, PCK2, SLC36A1, FCGR3B, TLR5, USP24, IRF7, LGMN, SEC31A, ZNF837, ABCA7, RIPK3, USH1C, DGCR2, LRRC25, PARP12, EIF4G1, KLHL11, CHST15, CLN5, GOLGB1, COQ6, PLD4, ZNF70, HSH2D,
RAMP1, PHF11, GFRA3, SEZ6, RPGRIP1L, MOV10, PUM1, SIGLEC1, ABCA6, LY6G6F, KIF24, SLFN13, DLGAP4, ATP6AP1, IFIT2, ABCA1, PXN, ITGA2B, CTTN, TTI2, PGD, ALPK1, CHERP, MYOF, ITGAL,
ACAD9, SSRP1, EIF2AK2, OAS2, GADD45B, CLASP1, EMILIN2, MTBP, TRANK1, PFKP, SMCHD1, OS9, PTGS1, NUCB1, OAS1, RFWD3, NUCLEOLIN, IFI16, FADS2, MAGED2, ACRBP, CAPN2, SAMD9, PDCD1LG2, MX2,
TMEM255A, ISG15, PLEKHM1, SP140L, XAB2, ARRDC3, EID3, UNC93B1, CD163, CLU, DTX3L, SAMHD1, CD300C, PARP14, SPN, ATP6V0A1, ADAR, LFNG, TUBB1, RNASEL, EMB, ARID5B, USP25, MX1, TAP1,
TARS2, TLN1, GLG1, TRIM26, JUN, CTSA, TDP1, HIVEP3, GBA1, IFI44L, DHRS3, CCL22, TMEM117, CORO2A, KLHL27, EPS8, DDX60L, SLC23A2, PALLD, NCKAP5L, SLC35F6, IFIT3, STAT2, EIF3A, B3GNT8,
KCTD21, VWF, BTN3A2, KIAA1549L, TRIM5, FKBP15, SEMA7A, LGALS3BP, PDE9A, TMEM140, ACO1, TMEM245, DDIT3, ENOSF1, CD4, GPR63, POLR2A, P2RY6, ATRX, APBB1IP, LITAF, TLR2, DNMT1, CA4, MR1,
NEIL3, BEAN1, TKTL1, TSPAN15, SLC25A20, SYTL4, DNAJC11, BTN3A1, ADM, PLXNB3, USP18, SLFN5, THBD, EHD3, FBXO6, DEFB1, NUAK2, FUT7, ATCAY, TRIM38, TGOLN2, ARMCX3, PLCB3, SYMPK, NAIP,
PIGL, OASL, SLC29A3, TNFRSF1B, SMC2, ZBP1, SPEN, PLA1A, SMOX, KLF4, ITGA5, KDM5B, LYSMD4, AMBRA1, PLA2G4C, A2M, DLG4, RBPMS2, CPT1A, CSF1R, DAGLB, MPZL2, MPZL3, CSF3R, GRB7,
OGT, MYBPHL, TRIM44, TM9SF4, SAXO6, TRIM25, C1QC, FNDC3B, KCNN3, AMDHD2, GPRIN2, CKAP5, EPSTI1, IFIH1, PLXDC1, SCIMP, CYP27A1, CTSC, PDCD11, HIRA, APOBEC3A, MAFB, P2RX1, TMEM53, AFF1,
ENG, ADAP2, GNPTAB, FKBP5, TAF6, DHX58, ZBTB49, SELP, GCLC, MYLIP, APOL2, CYTH4, CLPSL1, GBP2, SHROOM4, GZMA, ITGAX, ABCF1, CCRL2, NOP2, GNS, CORO1B, GBP6, TECPR2, PARVG,
ITGB3, KLF11, SEC14L5, BCL2, ZNFX1, DES, PLA2G15, CLSTN3, PLCD3, HAS1, KDM8, PARP9, SLC26A11, CD274

Study: GSE156701
